# thiamine salvage

Organism: Homo sapiens
Source: Gene Ontology annotations
Aspect: biological process
Evidence codes: IBA biological aspect of ancestor

A process that generates thiamine (vitamin B1) from derivatives of it without de novo synthesis.

Genes annotated directly (1):
- TPK1 (thiamin pyrophosphokinase 1): involved in, IBA

Identifier: GO:0036172
Parent terms: is a pyrimidine-containing compound salvage; is a thiamine biosynthetic process
